Organism: Homo sapiens
Source: Human Phenotype Ontology gene annotations
Further genes annotated only to more specific terms: 457

Genes with this phenotype in their diseases (2):
- CTNNB1 (catenin beta 1): Craniopharyngioma (ORPHA:54595, very rare)
- BRAF (B-Raf proto-oncogene, serine/threonine kinase): Craniopharyngioma (ORPHA:54595, very rare)

Phenotype: Abnormal frontal bone morphology
An abnormality of the frontal bone.
Identifier: HP:0430000
Synonyms: Abnormality of the bone of the forehead; Abnormality of the frontal bone
Parent terms: is a Abnormal calvaria morphology
Child terms with annotated genes: Abnormal shape of the frontal region (459)
